GO0046849 bone remodeling
Mus musculus, miEAA, miRWalk GO mature

microRNAs (3):
mmu-miR-146a-5p mmu-miR-15a-5p mmu-miR-223-3p
